Organism: Homo sapiens
Source: ChEA3 tissue library, osteoblast
Content: genes co-expressed with the factor in samples of this tissue

Co-expressed genes (300):
SETD1B, CRAMP1, MOB3C, MSL1, CTDSP2, SPIN2A, CLDN15, RANBP10, FHIP2B, RP11-793H13.10, KMT2B, NXF1, WDR6, KDM2A, TESK1, CAMKK2, ZCCHC2, DENND4B, CYB561D1, BAHCC1, CREBBP, MARVELD1, KAT2A, BAZ2A, YTHDF1,
NUMBL, ALX3, ATN1, LRRC75B, ZNF384, STX16, PDE4A, ERBB2, C19orf44, SRRM2, PYGO2, ATP1A1, C15orf62, CNOT12, FBRS, CD27, ZFP36L2, IGFBP4, TAF1C, TNS2, RP4-583P15.15, STK36, AHCYL1, ZFP36L1, TMEM100,
TAFAZZIN, NEK9, GGA3, LZTR1, MTSS2, PRDM2, EPN2, ACRBP, KMT2D, ZFP36, SIRT3, PHF2, AC093838.4, GSTM5, ZNF783, ZNF512B, GFOD3P, PHKA2, PHLDB1, CCR7, PPIL2, SFSWAP, GBA2, SIN3B, MBD6,
DAGLA, PRICKLE3, MAML1, USP21, FBXO31, BRD4, CLK2, ZFTA, RP5-966M1.6, PRRC2B, AHDC1, NPR2, SORBS3, SGSH, MROH6, GORASP1, PRRT2, CBLN3, POU6F1, UNC119B, HNRNPUL2-BSCL2, FHIP1B, TTC31, SEMA4A, VPS9D1,
ZNF862, SUSD6, PPP1R9B, ZNF592, FRS3, SRCAP, COL1A1, YJEFN3, NAXD, TMEM63A, MAN2A2, ANKRD13B, SEMA3B, GLIS2, EML3, RSAD1, DVL3, ENGASE, CD248, SGCE, STIMATE-MUSTN1, MAU2, PHF12, CD81, IFFO1,
MUM1, ZNF607, PRX, PBX2, SYNGAP1, MC1R, CRTC3, PI4KB, RBM5, RARG, KHNYN, NEURL4, RBM6, ELMO2, ATXN7L2, PRRT1, LRP10, MICALL2, ABCC1, PTPN23, R3HDM2, MLLT6, COL16A1, RP4-816N1.8, PHETA2,
PIWIL4, LAMB2, SYVN1, ADD1, DCN, MAT2A, BRD2, BCL9L, AMER1, TMEM198B, ACAP3, BTN2A3P, PRPF40B, TEPSIN, LTB4R, NFRKB, VPS39, HCG4P7, WASF2, C1orf162, HNRNPDL, FGF17, AC004951.5, CPSF7, GGN,
CAPN3, IL11RA, BOC, NEK3, ZNF182, BCORL1, AKAP17A, FGD1, CTC-281F24.5, MCL1, MTMR9LP, ANKRD23, AHRR, TAF4, HP1BP3, SLC27A3, GLYR1, ABCC5, HSD17B1P1, USP20, CDK5RAP3, CBX6, GGTLC2, INTS15, ACIN1,
TNRC6A, LIME1, AC108448.2, C1S, GIGYF1, PRR14, ATXN1L, TRIM3, SH2B1, PTN, HDAC7, RPS4XP16, KLHDC9, RIPOR1, PLA2G6, SPPL2B, FAM193B, UBE2G2, LPAR2, AHSA2P, ATG16L1, ZBTB4, CEL, CDK3, FBRSL1,
IRX2, SLC38A4, TNRC18, ANO8, RP11-274B21.3, LPCAT4, PIP5K1C, FAM20C, SLC61A1, PRR12, DGCR2, ZSWIM8, ZDHHC8, ZC3H7B, ZGLP1, ANAPC2, FBXL7, ZNF550, SKI, NLGN3, HSF4, TM9SF4, ZNF767P, CNTNAP1, MBTPS1,
GPRASP1, ASLP1, SELENON, ZNF319, RP11-949J7.8, HGFAC, SAXO4, PTPRA, RXRB, SPEN, ADHFE1, GGTLC4P, RBPMS, AGAP4, ATXN7L3, CLCF1, DCTD, SETD1A, HSFX1, DCST2, CDK20, OSBPL7, POLG2, TMEM175, SLC25A15P4,
ZNF740, SLC9A8, RPL32P3, SLC35E2B, CRTC1, PLXNB1, NUDT17, POM121L9P, ANKS6, TMEM43, PAN2, ZNF276, ANKRD24, ANKRD29, MBD1, TBKBP1, CDC42EP4, RHBDF1, ADCY6, MOSMO, FAM229A, GPATCH8, AGAP5, SLC29A3, HDAC10

Transcription factor: TFAP2E (transcription factor AP-2 epsilon)
